Organism: Canis lupus familiaris
Source: Gene Ontology annotations
Aspect: biological process
Evidence codes: IEA electronic annotation; IMP mutant phenotype

Genes annotated directly (4):
- FOXM1 (forkhead box M1): involved in, IEA
- FOXO1 (forkhead box O1): involved in, IEA
- MYC (MYC proto-oncogene, bHLH transcription factor): involved in, IMP PMID:19545562
- QARS1 (glutaminyl-tRNA synthetase 1): involved in, IEA

GO term: negative regulation of stress-activated MAPK cascade
Any process that stops, prevents, or reduces the frequency, rate or extent of signal transduction mediated by the stress-activated MAPK cascade.
Identifier: GO:0032873
Synonyms: down regulation of stress-activated MAPK cascade; down-regulation of stress-activated MAPK cascade; downregulation of stress-activated MAPK cascade; negative regulation of p38 MAPK signaling; negative regulation of p38 MAPK signalling; negative regulation of stress-activated MAPK signaling pathway
Parent terms: is a regulation of stress-activated MAPK cascade; is a negative regulation of MAPK cascade; is a negative regulation of stress-activated protein kinase signaling cascade
Regulates: negatively regulates stress-activated MAPK cascade
